# chemical compound accumulation: increased (unsaturated fatty acid)

Organism: Saccharomyces cerevisiae S288C
Source: Saccharomyces Genome Database phenotype annotations

Genes whose perturbation gives this phenotype (2):
- SSO2 (syntaxin): null, classical genetics, cells treated with aluminum(3+) (100uM), increase in ratio of unsaturated fatty acids measured by 1H NMR PMID:29383568
- OLE1 (stearoyl-CoA 9-desaturase): overexpression, classical genetics PMID:21063748

Parent terms: is a chemical compound accumulation: increased
